Organism: Homo sapiens
Source: miEAA, miRTarBase mature

microRNAs (1):
hsa-miR-335-5p

microRNA set: MATK
